Solute carrier family 8 (SLC8)
Homo sapiens, HGNC gene groups

References: PMID:23506867.

Identifier: HGNC group 2161
Parent terms: subgroup of Solute carrier families (SLC)

Members (4):
SLC8A1, SLC8A2, SLC8A3, SLC8B1
